succinate transmembrane transport (GO:0071422)
Homo sapiens, miEAA, GO Annotations indirect mature

microRNAs (135):
- hsa-miR-1-3p
- hsa-miR-1202
- hsa-miR-124-3p
- hsa-miR-1267
- hsa-miR-128-3p
- hsa-miR-129-5p
- hsa-miR-1343-3p
- hsa-miR-188-5p
- hsa-miR-190a-3p
- hsa-miR-1914-3p
- hsa-miR-193b-3p
- hsa-miR-1972
- hsa-miR-216a-3p
- hsa-miR-222-3p
- hsa-miR-23b-3p
- hsa-miR-27a-3p
- hsa-miR-27b-3p
- hsa-miR-29a-3p
- hsa-miR-29b-3p
- hsa-miR-29c-3p
- hsa-miR-302a-5p
- hsa-miR-302c-5p
- hsa-miR-30a-3p
- hsa-miR-30d-3p
- hsa-miR-30e-3p
- hsa-miR-3117-5p
- hsa-miR-3148
- hsa-miR-3176
- hsa-miR-3190-5p
- hsa-miR-3194-3p
- hsa-miR-320a-3p
- hsa-miR-33a-3p
- hsa-miR-33a-5p
- hsa-miR-33b-5p
- hsa-miR-3529-5p
- hsa-miR-3663-3p
- hsa-miR-367-5p
- hsa-miR-3672
- hsa-miR-3680-3p
- hsa-miR-3681-3p
- hsa-miR-3714
- hsa-miR-374a-5p
- hsa-miR-374b-5p
- hsa-miR-376a-2-5p
- hsa-miR-376a-3p
- hsa-miR-376a-5p
- hsa-miR-377-5p
- hsa-miR-379-5p
- hsa-miR-380-5p
- hsa-miR-3910
- hsa-miR-3922-3p
- hsa-miR-3936
- hsa-miR-3942-3p
- hsa-miR-3972
- hsa-miR-3978
- hsa-miR-425-5p
- hsa-miR-4294
- hsa-miR-4307
- hsa-miR-431-5p
- hsa-miR-4324
- hsa-miR-4423-5p
- hsa-miR-4438
- hsa-miR-4451
- hsa-miR-4503
- hsa-miR-4650-3p
- hsa-miR-4719
- hsa-miR-4726-3p
- hsa-miR-4733-5p
- hsa-miR-4743-5p
- hsa-miR-4755-3p
- hsa-miR-484
- hsa-miR-488-3p
- hsa-miR-5002-5p
- hsa-miR-5003-3p
- hsa-miR-5006-5p
- hsa-miR-5011-5p
- hsa-miR-506-3p
- hsa-miR-506-5p
- hsa-miR-5100
- hsa-miR-513a-5p
- hsa-miR-5194
- hsa-miR-548a-3p
- hsa-miR-548ae-3p
- hsa-miR-548ah-3p
- hsa-miR-548aj-3p
- hsa-miR-548am-3p
- hsa-miR-548aq-3p
- hsa-miR-548ar-3p
- hsa-miR-548az-3p
- hsa-miR-548e-3p
- hsa-miR-548f-3p
- hsa-miR-548j-3p
- hsa-miR-548m
- hsa-miR-548x-3p
- hsa-miR-552-5p
- hsa-miR-5582-3p
- hsa-miR-5582-5p
- hsa-miR-563
- hsa-miR-5681a
- hsa-miR-5691
- hsa-miR-576-5p
- hsa-miR-605-5p
- hsa-miR-6074
- hsa-miR-6086
- hsa-miR-6124
- hsa-miR-615-3p
- hsa-miR-6501-5p
- hsa-miR-6504-3p
- hsa-miR-655-5p
- hsa-miR-656-3p
- hsa-miR-6730-5p
- hsa-miR-6738-5p
- hsa-miR-6742-3p
- hsa-miR-6761-5p
- hsa-miR-6783-3p
- hsa-miR-6792-5p
- hsa-miR-6805-3p
- hsa-miR-6814-5p
- hsa-miR-6815-3p
- hsa-miR-6852-5p
- hsa-miR-6864-3p
- hsa-miR-6866-3p
- hsa-miR-7109-3p
- hsa-miR-7151-3p
- hsa-miR-7154-5p
- hsa-miR-7162-3p
- hsa-miR-744-3p
- hsa-miR-7850-5p
- hsa-miR-8055
- hsa-miR-8060
- hsa-miR-890
- hsa-miR-892c-5p
- hsa-miR-924
- hsa-miR-936
- hsa-miR-939-3p
